GO term: steroid biosynthetic process
Species: Candidozyma auris
Database: Gene Ontology annotations
Description: The chemical reactions and pathways resulting in the formation of steroids, compounds with a 1,2,cyclopentanoperhydrophenanthrene nucleus; includes de novo formation and steroid interconversion by modification.
Identifier: GO:0006694
Synonyms: steroid anabolism; steroid biosynthesis; steroid formation; steroid synthesis; steroidogenesis
Parent terms: is a steroid metabolic process; is a lipid biosynthetic process
Child terms with annotated genes: sterol biosynthetic process (7); phytosteroid biosynthetic process (4)
Aspect: biological process
Evidence codes: IEA electronic annotation

Genes annotated directly: acts upstream of or within, IEA (4):
B9J08_000920, ERG6, CJI97_000938, CJI97_005423

Further genes annotated to more specific terms (6):
B9J08_000261, B9J08_001847, B9J08_003026, CJI97_005027, ERG3, ERG4
